Set: PMC6986441 F1
Species: Homo sapiens
Database: Enrichr library PFOCR Pathways 2023
Study: PMC6986441
Set type: genes read from a pathway figure of a published paper
Resource: https://pfocr.wikipathways.org/

Genes (16):
- ADAR (adenosine deaminase RNA specific)
- BAD (BCL2 associated agonist of cell death)
- BRAF (B-Raf proto-oncogene, serine/threonine kinase)
- C2 (complement C2)
- FOS (Fos proto-oncogene, AP-1 transcription factor subunit)
- FOSB (FosB proto-oncogene, AP-1 transcription factor subunit)
- GRK2 (G protein-coupled receptor kinase 2)
- GSK3B (glycogen synthase kinase 3 beta)
- MB (myoglobin)
- MYC (MYC proto-oncogene, bHLH transcription factor)
- OPRD1 (opioid receptor delta 1)
- OPRK1 (opioid receptor kappa 1)
- OPRL1 (opioid related nociceptin receptor 1)
- PDK1 (pyruvate dehydrogenase kinase 1)
- PLP2 (proteolipid protein 2)
- SLC12A5 (solute carrier family 12 member 5)
